GO term: mitochondrial tRNA 3'-end processing
Species: Xenopus tropicalis
Database: Gene Ontology annotations
Description: The process in which the 3' end of a pre-tRNA molecule is converted to that of a mature tRNA in the mitochondrion.
Identifier: GO:1990180
Synonyms: tRNA 3' processing in mitochondria; tRNA 3' processing in mitochondrion; tRNA 3'-end processing in mitochondria
Parent terms: is a mitochondrial RNA 3'-end processing; is a tRNA 3'-end processing; is a mitochondrial tRNA processing
Aspect: biological process
Evidence codes: IBA biological aspect of ancestor

Genes annotated directly (1):
- trnt1 (tRNA nucleotidyl transferase, CCA-adding, 1): involved in, IBA
